Regulator: VSX2 (visual system homeobox 2)
Species: Homo sapiens
Database: RegNetwork

Targets (381):
ENAH, NPY1R, CDC45, MIR9-2HG, SEMA6D, HCRT, BANP, ZSWIM8-AS1, KRT74, SNORD90, KRT25, VPS54, RPS25, LIX1, TMEM253, CALR, SLC24A2, RAPGEF1, MIR1286, RGS17, U2AF2, NECTIN3, DNAJC5B, MIR135B, MIR218-2,
LINC02875, UPP2, CPXM2, ASIC4, LOC100506804, POU4F2, DDI1, WFDC2, SIAH3, CADM3, PKD1, MIR4778, CAPG, ETV6, CSPG4, PLPP1, GRID2, LMO1, SCRT1, MIR124-2HG, KCNMA1, NAV1, EXT2, RPL34, SOX6,
MED24, GNB1, MIR1275, OTX2, GRK5, LINC00926, STPG2, CNTN5, TMEM256-PLSCR3, PCDH9, TP63, LINC02153, UPK2, RAPGEF5, MIR2355, DGCR5, SSBP3, LPAR3, HOATZ, MIR200B, ADGRF3, STON1-GTF2A1L, NGB, RAB27A, ADAMTS19,
ELAPOR2, CCSER1, MDGA2, DMRTB1, CA12, CUX1, PTCH2, POP5, LINGO1, LRMDA, SRM, CPSF4L, SULT1A2, KLHL14, KCNIP3, SNORA19, AHCYL2, INKA2, PAX3, MBD2, GAP43, CAV3, ACTBL2, PTHLH, THOC2,
OAF, HMX2, KRTAP3-3, RCAN1, CTNNA2, MIR129-2, BSX, EPHA5-AS1, LRRTM1, MRRF, NRG1, CKMT1B, PRKAB1, PCAT1, AP5B1, CCDC149, SMAD7, KCNA1, MBNL3, MECOM, DAOA-AS1, SCHIP1, MITF, ABTB3, TCERG1L,
LINC00632, GNAS, OPRM1, OGDHL, DOCK8-AS1, MTUS1, RPP25, THTPA, LCP1, ASB18, LINC00303, CHIC2, FOXA1, NAV2-AS5, KCNQ1DN, MYRF-AS1, NOL4, PDYN, GAN, PAX6, PRKAR2A, PNKD, TIMP1, PIGV, FBXO33,
ELMO2, PYM1, UNCX, CELF2, SULT1A4, PPP1R16A, MAGIX, DLX6-AS1, MAB21L1, FAM24B-CUZD1, LMO3, ANKS1B, FAM124A, ARNT2, GRIA1, SEL1L, LINC00298, MYO1D, COXFA4L2, MIR3167, MDGA1, OR1I1, OSBPL3, HAND2, MIR34B,
MCTS1, ASPHD1, NKX2-3, GJD2, SH3KBP1, MRPS21, KCNRG, VWC2L, NAALAD2, MED23, WNT10A, TRIB1, SLC9A2, PKDCC, ATP1B4, RAI14, GPR88, ZFAND6, TOMM40, CDK15, TGFB2-AS1, PDZRN4, LOC100507351, CACNA2D3-AS1, GABRA4,
FEZF1-AS1, PPP1R12A, LBX1-AS1, CCDC172, MSX1, POLR3B, INSRR, MGAT4C, CLRN1, SNX24, PNRC2, PIK3R3, MIR1301, OVOL1, ARPP21, SEMA3D, IMPG2, TCF7L2, SIAH1, THUMPD2, MAGI2-AS2, ADGRG6, FARP2, VANGL1, PAX4,
PLPP6, ZMYND8, GRAMD2B, DIXDC1, SYNE2, MICU2, SERGEF, SPPL3, LINC02906, PELI2, MIR2054, GLI2, IFT81, OR10G7, EPHA1-AS1, ISM1, CRYBG2, RAG1, TAFA4, IRX2-DT, KLHL29, RAP1GDS1, HLCS, C14orf119, ADD3,
SLITRK4, CHST8, EVI2B, DIO2-AS1, BAHCC1, SEMA5B, WFIKKN2, LINC01548, OR6N1, DNAH2, THRA, ODAM, CKMT1A, LOC100287010, ZFHX3, PITX1, ETV5, MAST4, MYOD1, MIR4251, LOC729970, FOXJ3, CA8, ARMH4, CNKSR3,
VEPH1, LSM1, HOXC10, LRRC4, TAF4B, NBL1, MIR99AHG, GAS2, USP2, SULT1A1, PYGM, HS3ST5, IQCJ, MIR4456, CYTH2, ELP2, UTS2, USP44, FILIP1, KCNH4, LINC02874, PRXL2A, SLC26A7, BTBD19, ECM1,
WDR49, ZMAT4, ZBED3-AS1, DBX1, SCGN, BHLHE41, UNC5C, TMEM256, CALD1, WBP11, DSCAM-AS1, B3GLCT, NCALD, RREB1, GLYATL3, ETV1, POU6F1, MIR200A, KBTBD12, CABP4, CAMK2N1, FLRT3, IFT122, STON1, MIR4657,
MIR3180-5, MIR429, INSYN2B, HNRNPH2, RBM4, DACH2, ATP2B4, PRICKLE1, MIR34C, LPP-AS2, ZNF385B, AQP4, IQCJ-SCHIP1, LRRC3B, ORC4, ZFHX4, CDH6, CRACDL, SCOC, PGRMC1, ECM2, TMEM266, OTOP3, FGF6, THAP5,
SNAI3, CCDC196, POU4F3, LIMD1-AS1, UCHL3, KRTAP2-4, ADAMTS6, FOXD3, TTR, MIR1251, PITX2, TCF7, PPP2R2B-IT1, DUOXA2, FAM24B, CALM2, SATB1, SULT1A3, FETUB, GS1-600G8.3, RNF138P1, FYN, GBX2, TECTB, GPRC5C,
ZNF536, HADHB, APOLD1, LARS1, PHOX2B, SMG6
